Organism: Homo sapiens
Source: Harmonizome dataset HMDB Metabolites of Enzymes
Set type: metabolite
Association: protein-metabolite associations by manual literature curation
Measurement: association by literature curation

Genes (43):
PIGB, PIGU, PLEKHA8, CD1B, GM2A, B3GNT5, GPAA1, ST8SIA1, ST3GAL5, PIGG, CPTP, NPC2, PIGC, PIGK, PIGM, CD1E, PIGN, CD1D, GLTP, CD1C, GBA2, PIGO, PIGT, PIGS, PIGP,
PIGH, GLTPD2, CD1A, PIGZ, PIGX, NEU3, PIGQ, PIGL, LBP, PIGV, PLEKHA8P1, PIGA, GBGT1, PIGF, PIGY, B3GALT5, PIGW, B3GALT4

Gene list: Ganglioside GM1 (d18:0/22:0)
Link: http://www.hmdb.ca/metabolites/HMDB11882
